GO term: vitamin K catabolic process
Species: Homo sapiens
Database: Gene Ontology annotations
Description: The chemical reactions and pathways resulting in the breakdown of any of the forms of vitamin K, quinone-derived vitamins which are involved in the synthesis of blood-clotting factors in mammals.
Identifier: GO:0042377
Synonyms: naphthoquinone catabolic process; naphthoquinone catabolism; vitamin K breakdown; vitamin K catabolism; vitamin K degradation
Parent terms: is a ketone catabolic process; is a fat-soluble vitamin catabolic process; is a vitamin K metabolic process
Child terms with annotated genes: phylloquinone catabolic process (6)
Aspect: biological process
Evidence codes: IDA direct assay

Genes annotated directly (2):
- CYP4F11 (cytochrome P450 family 4 subfamily F member 11): involved in, IDA PMID:24138531
- CYP4F2 (cytochrome P450 family 4 subfamily F member 2): involved in, IDA PMID:19297519; IDA PMID:24138531

Further genes annotated to more specific terms (4):
CBR3, CYP4F12, CYP4F3, CYP4F8
